Transcription factor: RFX3 (regulatory factor X3)
Species: Homo sapiens
Database: ChEA3 tissue library, ovary
Content: genes co-expressed with the factor in samples of this tissue

Co-expressed genes (300):
PHC3, CACHD1, IL17A, RAPGEF5, KMT2C, UBN2, LRBA, ASH1L, PARP12, ERBB4, ROBO2, CHD6, ESR1, PATJ, TRBV18, IFT172, ZNF135, ATF7IP, CD2, HIVEP1, DPY19L1P2, PLEKHG1, STON1, VPS13C, PCMTD1,
AKAP9, KANSL1L, CNOT6L, KMT2E, ZNF493, NFIA, RHEX, AKAP13, AR, CD247, ASAH2B, KIDINS220, ALMS1, GPCPD1, BRWD3, RALGAPA1, ZNF253, ITPR2, SENP7, SFT2D2, LPP, SIT1, ACSM6, BCL11A, SAMD12,
LIPF, SP100, XRN1, ATM, RICTOR, SCAI, ZNF280D, MAF, RP11-124L9.2, GDAP2, HERC1, BICRAL, ZNF33A, KCNA1, MTR, KLHL24, NAA11, SIGLEC10, CENPC, MTAP, KIAA1217, SHPRH, OR10V3P, UTRN, RP11-385M4.2,
SRGAP3, RP11-184J23.2, DNAH7, PAIP2B, RP11-54I5.1, MBD5, ZBTB10, RP11-874G11.1, PTGDR, GSAP, FILIP1, AC069063.2, CCDC171, ZNF737, TLR3, NYNRIN, ZNF460, ATAD2B, AKR1D1P1, OR14A2, YTHDF2P1, VPS13B, ZNF254, ZNF148, THADA,
DCX, AC006466.5, SPEF2, AC002543.2, HMBOX1, ZNF704, EXOC4, USF1P1, TRPS1, IGLV10-67, KB-1183D5.16, RP11-667K14.8, CNTN2, NAALADL2, IL17REL, CMAHP, A2ML1, USF3, IGLV2-18, MPC1L, MYO5C, RP11-744O11.2, PTPN2P1, N4BP2L1, FDCSP,
ARAP2, GOLGB1, KCTD9P2, PLCG2, KCNJ13, CCDC180, SYNE2, RASEF, IGBP1P1, IGLV3-32, MTND6P18, HOMER2, PRELID1P2, CREBRF, RP11-452D2.1, RP5-875O13.7, PBRM1, GLULP4, EEF1GP6, DSG4, RP3-467N11.2, AMER1, AF196972.4, NEXMIF, RP11-420J11.1,
NHLRC2, ARHGEF3, RP11-486G15.1, RP11-561N12.8, ESRRG, OR4A45P, PHIP, LGR5, RP11-831F12.3, ZNF292, DNAH14, ERCC6, RP4-591B8.2, RP11-537I16.2, CEP68, DOP1B, JKAMPP1, STAP1, CARF, HELZ, RASSF9, YPEL5P2, FGD4, NIPBL, RP3-323K23.3,
CREB1, RP11-123J14.4, BCL2L11, ARID2, VPS13D, WIPF1, SOX6, PARP8, IGLV2-33, PI15, POM121L10P, ADGRA3, DOCK9, AL772307.1, PRSS3P1, AC129492.1, YBX2P1, CFAP47, EVI2B, METTL24, CLEC4D, IGHV3-22, TMTC2, NFIB, SESN3,
PNKDP1, NEO1, ZNF717, ZBTB20, RP11-241F15.3, INTS6P1, ZBTB41, ZNF518A, AHR, SEMA5A, ZNF483, SOS1, UGGT2, USP34, PCMTD2, ZNF354B, DACH1, IGF1, KAT6B, PACSIN1, CTB-162E12.1, TTLL6, LRRC4C, OR7E39P, RBPJL,
BRWD1, ZNF521, MPIG6B, SLC1A3, RP11-248J23.7, PTCHD1, ZDHHC8BP, ACTR3C, KDM5B, SPICE1, FCHSD2, AC090453.1, ZNF501, ANP32AP1, MPP7, DNAAF11, FGD2, LRRC43, NKD1, PUM1, HMCN1, SFTPA2, TAF1, PGM5P2, NR2C2,
GALNT3, KDM5A, EIF4BP9, SH3YL1, SLC8A1, FIS1, ZNF208, RGMA, INO80D, ANKAR, RP11-357G3.1, GAPT, LY75, DRC5, ZNF623, ANK3, TRBV20-1, DYRK1A, ZNF525, JAK2, PBX1, KCTD12, BLTP1, PPP4R3B, EFHC1,
TRBVB, RP11-124L9.1, ZNF506, MED28, TC2N, AGO3, UBR2, DENND4C, CREBBP, NEK11, ABI3BP, FNBP1L, CFAP69, UBXN10, ZFP36L2, CLCA4, TET1, NPM1P38, RALGAPB, TPRG1, ATOSA, MPEG1, PLXDC2, IRF2BP2, SOX17
